Disease: nuclear type mitochondrial complex I deficiency 16
Species: Rattus norvegicus
Database: Alliance of Genome Resources disease annotations
Description: A nuclear type mitochondrial complex I deficiency that has material basis in homozygous or compound heterozygous mutation in the NDUFAF5 gene on chromosome 20p12.1.
Identifier: DOID:0112096
Synonyms: MC1DN16; NDUFAF5-RELATED CONDITION
Parent terms: is a autosomal recessive disease; is a nuclear type mitochondrial complex I deficiency
Evidence codes: IEA electronic annotation

Associated genes (1):
- Ndufaf5 (NADH:ubiquinone oxidoreductase complex assembly factor 5): implicated via orthology, IEA based on NDUFAF5 (Hsa)
